cranioectodermal dysplasia 3
Rattus norvegicus, Alliance of Genome Resources disease annotations

A cranioectodermal dysplasia that has material basis in homozygous mutation in the IFT43 gene on chromosome 14q24.

Identifier: DOID:0080805
Synonyms: CED3
Parent terms: is a cranioectodermal dysplasia
Evidence codes: IEA electronic annotation

Associated genes (1):
- Ift43 (intraflagellar transport 43): implicated via orthology, IEA based on IFT43 (Hsa)
